# trehalase activity

Organism: Candida albicans SC5314
Source: Gene Ontology annotations
Aspect: molecular function
Evidence codes: IMP mutant phenotype

Catalysis of the hydrolysis of trehalose or a trehalose derivative.

Genes annotated directly (1):
- NTH1 (alpha,alpha-trehalase NTH1): enables, IMP PMID:9421900

Further genes annotated to more specific terms (1):
ATC1

Identifier: GO:0015927
Parent terms: is a hydrolase activity, hydrolyzing O-glycosyl compounds
Child terms with annotated genes: alpha,alpha-trehalase activity (2)
